Organism: Canis lupus familiaris
Source: Gene Ontology annotations
Aspect: biological process
Evidence codes: IBA biological aspect of ancestor; IEA electronic annotation

Genes annotated directly (1):
- MTBP (MDM2 binding protein): involved in, IBA; IEA

GO term: traversing start control point of mitotic cell cycle
A cell cycle process by which a cell commits to entering S phase via a positive feedback mechanism between the regulation of transcription and G1 CDK activity.
Identifier: GO:0007089
Parent terms: is a positive regulation of G1/S transition of mitotic cell cycle
